abd-A (abdominal A)
Drosophila melanogaster, ChIP-Atlas target genes

Method: ChIP-seq peaks within 1 kb of the transcription start site, averaged over public experiments; at most 1,000 genes are listed

Genes ranked by mean peak score (1000):
Tre1, L, MtnA, CG8500, RpL23A, Tsp39D, nub, lbe, PolI, Pc, Rab26, dachs, D, CheA29a, CG4612, Brca2, CG7692, CG4020, RpL30, CG18528, Fancm, Hers, VhaAC45, Gnptab, mahj, PTP-ER,
Pi3K92E, Lrrk, RpL41, NaCP60E, Poxm, mirr, Dfd, THADA, CG33453, hth, CG32440, Vsx2, dve, CG11601, wg, eyg, Phf7, CG9577, CG7460, ScpX, CG17597, pan, Snoo, corto, MESK4,
EMC2B, CG31274, TER94, Galphaq, CG45086, salm, CG11737, unc-5, disco-r, mRpL13, CG10602, RpL32, CG7943, CG13430, BORCS7, tun, Ipp, RFeSP, CG5674, GstE12, Ugt316A1, Sfxn2, CG8155, Arf6, unc,
CG15445, Pglym78, CG11882, Tig, Fic, knrl, caup, tant, Jon65Ai, rib, Sfmbt, CG5439, CG43925, RabGGTa, TfIIS, CG6966, unc-4, CG8249, ftz-f1, Ltn1, CG9300, vvl, Golgin245, retm, frj,
capt, Tsp3A, Tango14, Seipin, Srrm1, CG34253, CG18766, CG10565, E5, CG6465, Pomp, H15, CG2641, bchs, Secp43, ND-B8, Etf-QO, CG31729, PolA1, vas, solo, E(spl)m3-HLH, rno, mri, RpS30,
Sgt1, disco, CG10600, Dhc64C, Top2, dlt, alpha-Spec, Cdc37, CG5359, FAM21, CG11180, Rca1, Tbc1d15-17, CG11617, BubR1, Khc, CG33017, robo1, Vsx1, CG3407, CG34376, CG34288, Tim17b, Ilk, Trmt112,
Lac, PGRP-LA, CG43074, CG42324, CG8861, Brr2, Gycalpha99B, CG7582, CG10516, CG10026, Sox21b, Vha55, Snx3, CG13891, alien, Try29F, CG18661, Taf1, grn, CG6761, CG16711, Abd-B, Usp1, Sur-8, Tpi,
PAN3, CG32486, Fbl6, C15, Lamp1, dac, Rm62, Cyp317a1, CrebB, fdl, Flo2, CG32590, Grx5, Scr, LeuRS-m, Nf-YB, CG10462, CycT, Tsen15, opa, timeout, CG34308, vap, CG12698, mus301,
Setx, CG15561, Rab35, pAbp, Akt, PolA2, CG31064, salr, chn, Abl, CycA, H, CG34342, Ubc6, Clamp, pnt, CG8306, nuf, Wdr62, CG3651, Dlg5, CG4970, Arp2, Mcm7, CG13692,
CG11885, Vps16B, SNF4Agamma, CG5916, Mic26-27, abd-A, CG9018, ACXD, Ent1, CG6726, CG17110, Calr, lbl, trh, yps, rempA, Tspo, Ctl2, Orc5, Arpc1, grh, Jasper, CG15528, tej, Dys,
Mur11Da, Lipt2, CG14650, Dci, CSN6, REPTOR, Tsp86D, SelR, Socs36E, CG17681, Epg5, Rtnl1, Vps16A, TrpRS, puc, Polr2H, CG11247, Dr, alpha-Est1, CG7289, Mhcl, Coq2, CG32267, CG14971, ro,
T48, Atxn7, Abca3, L2HGDH, IM18, Eglp1, CG43209, CG42560, CG42559, CG10431, CG10332, chrb, Wbp2, SpdS, CG10948, prod, zfh2, PolrMT, CG14339, CG7255, vig, CG18011, mub, Spf45, ZnT41F,
CAP, l(3)73Ah, CG32163, Svil, CG31612, stc, Ubc2, Ctr1B, Meltrin, CG8950, Mov10, lectin-22C, Su(dx), CG17065, mthl14, E(bx), cos, Dhx15, nan, l(3)04053, dod, CG7369, Btk, jing, CG11964,
Hr39, CG11857, Hrs, lectin-28C, Rab21, Coa7, CG14535, CG31626, Osi2, CG31915, Cox11, jumu, Hnf4, scny, Usp5, BtbVII, Fili, CG6073, Mad, Cyp9f3, Cep97, CG46385, bbg, CG30047, zpg,
Rexo5, CG15362, CG15356, Reg-2, capu, cpo, CG3548, ATPsynF, Ulp1, Src64B, CG8034, Der-1, Topors, CG15107, bel, Prosalpha5, CG14903, CG11608, ss, Sar1, retn, Hexo2, CG3860, rho-7, CG8298,
CG3609, CG15390, agt, mtTFB1, MED4, Cdc27, Ccdc56, CG11658, RfC38, CG5767, CG4751, CG34005, grsm, Spc25, CG17574, en, apt, Cpsf5, CG4022, PDZ-GEF, PyK, Rpt6, gkt, CG12096, Bap60,
CG31957, bcd, CG7231, CG41099, dmpd, fy, emb, CD98hc, CG11961, CG7987, CG44094, krimp, CG34130, pdm3, Sf3a1, Irc, rdog, Slu7, Pkc98E, bol, Dhpr, jim, CG15629, Rab6, Phae1,
Ino80, Aptx, Itgbn, CG42238, HnRNP-K, CG1907, barc, Aef1, Strip, Gtpx, CG13096, lds, CG10445, Pp2B-14D, RpL14, Nelf-E, Iswi, CG33672, Mvk, raw, smo, CG17078, Pten, toc, RpS28a,
Mgat2, Axn, AGO2, cmet, cana, ScsbetaA, Nnf1a, HP1D3csd, Exn, Rnb, Drice, noc, alph, Rsbp15, CG4860, CG10949, Arpc2, nes, Bet1, skd, svp, Efa6, Atet, Polr3F, Pak,
CG2017, CG32196, Pp1-87B, NANS, wun, Fbxo42, CG3045, Art4, nemy, Mcad, Ank2, CheB93b, CheB93a, CG11629, Idgf3, Rgk1, bic, mkg-p, Tpt, CG13667, Rme-8, Cyfip, Fkbp39, Nufip, Atg3,
gro, Cdk12, btn, CHKov1, mts, cnc, Rack1, CG42724, CG10286, vir-1, Cpsf160, Asx, CG9920, crol, lolal, pnr, sina, CG6006, Vha68-2, mib1, veil, sbb, insb, CG1172, Hph,
nrv2, Reph, smg, Mps1, CG7523, CG5087, AnxB10, Os-C, mid, fz, MFS14, l(3)80Fg, CG15708, Sf3b2, Hcs, HDAC3, CG45100, CG17219, Uch-L5, Jarid2, mtgo, app, SkpB, zf30C, r-l,
dmrt93B, VhaPPA1-1, CycB, Plp, 312, Thor, Ets21C, vri, CG12054, CG12499, pre-mod(mdg4)-O, pre-mod(mdg4)-N, pre-mod(mdg4)-AA, mura, mRpL11, HtrA2, Cks30A, CG14434, l(3)psg2, pix, Srp68, Strica, Marf1, Lap1, Agps,
rdx, Pdss2, CG32121, CG11145, SAK, CG13231, CG10914, Paip2, CG42354, Spt20, tty, fliI, CG6511, CG32022, Tdg, Pur-alpha, Socs16D, bab2, CG42828, RhoGEF3, vlc, CG31122, l(2)k10201, Non1, CG17493,
fru, RNASEK, BRWD3, hpo, CG15120, Oatp74D, ClC-a, CG6333, CG31041, smid, SMSr, eIF3a, Cyp6t1, CG1074, Ssdp, CG7985, CG32264, CYLD, DNAlig1, DCP1, CG13088, bip1, eIF4G2, SPoCk, CG33111,
Syx17, Tina-1, Panx, CG9485, Papss, CG5004, cyp33, CG5535, CG34194, CG8635, ncd, ca, vimar, chif, CG30156, CG17002, Pep, Optix, Dis3, Rrp5, CG18343, stl, Polr2F, CG7785, CG6106,
CG3847, CG5114, CG10019, bin3, Eip63E, Naa40, Kul, CG18731, Su(H), CIAPIN1, CG11537, pre-mod(mdg4)-Y, pre-mod(mdg4)-X, pre-mod(mdg4)-W, pre-mod(mdg4)-V, pre-mod(mdg4)-U, pre-mod(mdg4)-E, pre-mod(mdg4)-C, pre-mod(mdg4)-AE, pre-mod(mdg4)-AD, pre-mod(mdg4)-AB, Toll-7, kkv, for, ssp3,
l(2)gd1, Reps, CG9344, CG15650, RYBP, elB, Mfe2, CG5902, CG13603, CG14605, dbr, tws, swi2, pzg, CG12974, RnpS1, CG42514, Rbfox1, CG4733, CG33460, pds5, Mppe, Taf4, Tsc1, GatB,
CG3408, CG13689, CG44001, CG44000, CG33995, CG31650, CG8089, CG7544, ph-d, CG33170, CG33169, mus312, mrva, SrpRbeta, SERCA, CG42307, fbp, Smyd3, RhoBTB, Ide, CG6908, Gpo1, cold, Ipk2, DhpD,
Nubpl, sm, CG10864, Git, Elp2, mRpL47, lilli, Kdm3, CG8176, CG13117, DPCoAC, CG5180, AOX3, bai, Ythdf, Pcd, Df31, CG34296, pns, Map205, CG12091, Hr78, l(2)k01209, chm, sff,
Or71a, CG6621, Galphai, CG32369, SMC1, CG4282, CG30096, CG14085, Aldh7A1, Syt14, CG9795, l(2)05714, boca, Vps13, CG14043, puml, hog, TTLL12, CG32100, Rcc1, tna, Itpr, beta'COP, CG9302, dbo,
DCP2, 18w, Nelf-A, CG3337, cnk, bon, Pus1, psq, lin-28, Cdc6, CG7326, Dora, Atox1, Pms2, CG5039, CG4730, CG2059, CG17683, CG1677, tgo, pita, esc, fab1, CG33981, dikar,
velo, Sbds, pbl, Dronc, CG8281, CG6685, alphaCOP, CG13919, woc, fal, PpD6, hay, Not1, Hydr2, CG42535, CG34001, Nt5c, Ssadh, Pde11, Hsp110, Fkbp59, pum, Syn1, CG7370, Orct,
sr, daw, Syp, Scm, EDTP, Dh44, CG8112, CG1090, CG10660, p23, beta-PheRS, srp, htt, wkd, Hsp68, inv, iPLA2-VIA, CG8818, CG8569, Ciz1, Ptip, CG30020, CG32473, CG15160, Manf,
Kpc1, CG42542, CG14879, ppk29, eEF5, Src42A, sgll, mRpL1, CG9626, CG2993, stmA, Tsp42Ea, CG30159, Pi3K68D, Rpe, E(var)3-9, CG11975, cad, Bcat, Phm, Pask, GATAd, TTLL4A, heph, CG33523,
ap, Pka-R2, CG12128, BuGZ, Vha44, Hmgs, MFS16, CG15118, CG15111, Glys, Tbcd, CG11723, ifc, Karybeta3, CROT, CG12877, Eaf, CG31523, MEP-1, LSm7, Eaf6, tou, Or88a, Chc, CG12402,
Sf3b5, Kcmf1, CG11986, Ssl1, Chro, CG31145, Mdh1, Cnot4, subdued, dap, NAT1, CG32195, tx, axo, Smyd4-4, trbd, dmt, CG5757, CG5098, CG42536, Ugt302C1, wapl, nsl1, c(3)G, Acyp2,
CG5953, Nca, CG7646, CG12643, Creld, Uba1, CG6254, tsh, fmt, CG7376, Nsf2, CG2246, grau, Regnase-1, CG9346, Syx16, HERC2, su(Hw), mfas, Skp2, Polr2I, Mondo, CG1103, Mettl3, KrT95D,
Gbeta76C, CG8765, pst, Sec63, Cap-G, CG13326, Pdp1, CG32407, PXo, Cisd2, Brd8, Cyt-c-p, Sec71, oc, CG7991, CG34002, Rpn1, CG9667, CG4592, CG14561, Arl8, ttk, Fib, CG3085, CG10321,
Letm1, stil, Ak6, Csp, CG11523, mbf1, stwl, CG3919, spidey, dpr14, Nuak, LanA, CG6836, QIL1, crc, Lkb1, CG9588, CG6282, CG5989, slp1, numb, Pdi, CG15025, ttv
